Organism: Homo sapiens
Source: DisGeNET, curated associations
Class: Disease or Syndrome

Associated genes (6):
- HLA-DQA1 (major histocompatibility complex, class II, DQ alpha 1): score 0.40; CTD; 1 papers
- ALB (albumin): score 0.37; CTD; 6 papers
- HLA-DRB1 (major histocompatibility complex, class II, DR beta 1): score 0.36; CTD; 1 papers
- APOA1 (apolipoprotein A1): score 0.30; CTD; 1 papers
- C3 (complement C3): score 0.30; CTD; 1 papers
- GAA (alpha glucosidase): score 0.30; CTD; 1 papers

Disease: Idiopathic Membranous Glomerulonephritis
UMLS: C0086445
